Organism: Mus musculus
Source: Rat Genome Database disease ontology annotations
Evidence codes: IAGP association of genotype and phenotype; ISO sequence orthology

Genes annotated directly (1):
- Casp8 (caspase 8): IAGP from MouseDO; ISO from OMIM; ISO from ClinVar PMID:12353035

Disease: autoimmune lymphoproliferative syndrome type 2B
An autoimmune lymphoproliferative syndrome that has material basis in homozygous mutation in the CASP8 gene on chromosome 2q33.
Identifier: DOID:0110116
Synonyms: ALPS2B; ALPS with recurrent viral infections; autoimmune lymphoproliferative syndrome type 2B (ALPS2B); autoimmune lymphoproliferative syndrome, type IIB; autoimmune lymphoproliferative syndrome with recurrent viral infections; caspase 8 deficiencies
Parent terms: is a autosomal recessive disease; is a autoimmune lymphoproliferative syndrome
